# type I interferon binding

Organism: Bos taurus
Source: Gene Ontology annotations
Aspect: molecular function
Evidence codes: IEA electronic annotation; ISS sequence or structural similarity

Binding to a type I interferon. Type I interferons include the interferon-alpha, beta, delta, epsilon, zeta, kappa, tau, and omega gene families.

Genes annotated directly (1):
- IFNAR1 (interferon alpha and beta receptor subunit 1): enables, IEA; ISS

Identifier: GO:0019962
Synonyms: type I IFN binding
Parent terms: is a interferon binding
